Organism: Mus musculus
Source: Enrichr library Allen Brain Atlas
Set type: genes expressed above or below the brain average in a brain structure
Resource: http://www.brain-map.org/

Up-regulated or higher (301):
Arsk, Fabp5, Gsn, Sft2d2, Med7, Slc15a2, Vwa1, Dennd1b, Itpripl1, P2ry10, Nts, Cfap184, Styxl1, Tac2, Efcab5, Lrrc42, Colec11, Slc25a32, Dpagt1, Rhod, Ror1, Spire2, Baiap2l1, Dclk1, Gpn3,
Slc7a6, Zswim1, Sox21, Rhebl1, Chst3, Ccdc7a, Vwde, Or5a1, Enox2, Rnase13, Sebox, Bdkrb1, Dhrs7c, Pi15, Abca1, Stag1, C11ORF52, Arhgap24, Gfap, P2rx1, Itgb6, C11ORF94, KIAA0355, Rbbp6, Sema4d,
Zfhx4, Slc6a3, Hhipl1, Tbxas1, UGT1A4, Zbtb44, Jag1, Chsy1, Ddah1, Hdc, Lair1, Ung, Sp1, Cbfb, Cbx5, Csrp1, Plec, Ntng2, Duox1, Nudt1, Tor1b, Atxn1, Slc6a16, Wdr86, Tes,
Rbbp9, Dcaf10, Pcdhb3, Magea10, Tigd2, N4bp1, Igf2, Gsta3, Ldoc1, Tspan2, Bach2, Ezr, Wee2, Cabyr, FAM205A, Drd3, Shisa4, Arl6, Ezh2, Pnck, Galr1, Them5, Insl5, Kif2c, Gast,
Pip, Vash2, Appbp2, Luc7l, Scara5, Pafah2, Wfdc5, Rabgap1l, Adad2, P2rx3, Cdk20, Gabrp, Gmnn, Spats1, Garin1b, Cnr2, C2cd3, Itgb3bp, Plek, Qpct, Zfp618, Cdh23, Ccdc82, Otx1, Nek2,
Dph2, Igdcc4, Gjc3, Ighmbp2, Hsdl1, Adamts5, Adamts1, Dnajc13, Gpc5, Lap3, Col24a1, Igsf10, Rgs20, Prc1, Vsx1, Alg2, Cdc42ep2, Bmper, Nanos1, Abca9, Hepacam, Lmbr1l, Tdrd9, Abcc2, Ergic2, Sox18,
Sema3d, Aspn, Alppl2, Mme, Rbpms, Cenpl, Abhd4, Or10v1, Tent5a, Rnase4, Sncaip, Lrrtm4, Dcxr, Eaf2, Cldnd2, Pmch, Rasl12, Iapp, Pitx2, Mgp, C1ORF53, Rab31, Rfx4, Pcdh11x, Bpifb3,
C19ORF47, Slc16a10, Dusp19, Abra, Tsga10ip, Amtn, Tmem181a, Tacr3, Mrpl12, Plpp2, Topbp1, Dmbt1, Rgs9bp, Isl2, Cnfn, Habp2, Hes6, Leng1, Myl6b, Mos, Pla2g10, Riok2, Ptpn7, Chodl, Icam4,
Jarid2, Ythdf3, Cwc25, Nenf, Zfp316, Clptm1l, Macrod1, Gtpbp10, Igf2bp3, Fcrl5, Fam151b, Magt1, St6galnac1, Asf1a, Vmo1, Ydjc, Adra2a, Shd, Or52i2, Mov10l1, Tmub1, Ube3d, Tmc2, Slc3a1, Arhgap36,
Rnase10, Cpxm2, C6ORF120, Gpr62, Rab7b, Or1q1, Sema3f, Trhr, Rrs1, Cnot10, Ugdh, Bhlha15, Ranbp17, Arhgap45, Gdf3, Tmbim6, Rbmx2, C6ORF165, Mvk, Hsd3b2, Fbxl4, Cwc15, Ddx39b, Tfap2e, Akr1b10,
Ctps1, Lrat, Rnf151, Gcgr, Krt14, Arhgap22, Cd5, Igsf6, DYNLT1, Nrap, Cd200r1, Chaf1a, Opalin, Fbln1, Dppa4, Smad2, Rnase9, Edn3, Kcnj13, Sox10, Muc13, Smc1b, Agmat, Mobp, Pdcd11,
Spats2l, Areg, Adcyap1, Xirp2, Armcx3, Cftr, Aldh1l1, Lsamp, Dclre1b, Chml, Slc25a38, Hycc1, Tnfrsf17, Tiprl, Gpld1, Entpd8, Ggt1, Retreg1, Art4, C6ORF15, Mrrf, Tacc3, Gng2, Hcrt, Tnrc6a

Down-regulated or lower (300):
Ccdc27, Zdhhc21, B3gnt7, C12ORF65, Grip1, Cenph, Grpel2, Trmt61a, Ly6g5c, Ing2, Tspyl5, Pias3, COMMD3-BMI1, Dnase1l1, Drc10, Dpp3, Hao2, Wdr12, Gnl3, Kdm6a, Dzip3, Ing5, B3galt1, Mars2, Pcyt1a,
Acp1, Bin3, Aass, Exoc5, Or1d2, Dao, Umodl1, Plk5, Myh9, Zfp473, Ibsp, Ptk7, Zfp341, Zdhhc16, Igf2r, Slc25a44, Gins2, Smurf2, Net1, Trim36, Fibcd1, Kcp, Gipr, Znhit2, Gtsf1l,
Tmem74, Psmb6, Adnp, Suox, Polq, Bysl, Iah1, Catsper1, Htatsf1, Agxt2, C8ORF46, C20ORF196, Mpp7, Il1rapl2, Katnal2, Casp2, Csgalnact1, Psmd12, C1QTNF9B, Sit1, Ambp, Akr7a5, Map3k8, Rnf7, Dlgap5,
Rrp15, Prkx, Gml, Gns, Cep55, Recql5, Tulp3, Lat2, Mgat5b, Tubgcp4, Snn, Ltc4s, Chd1l, Sgo2a, Terf2, Rnf20, Galc, Dand5, Kcnab1, Slc35d1, Fzd2, Tm2d2, Smoc2, Ap1ar, Sirt4,
Gas2l1, Prph2, Tmc1, Nhs, Tsga10, Klhl34, Ctla4, Ebf1, Npvf, Gas2l3, Ccny, Ccdc97, Pcgf5, ZNF180, Laptm4b, Abcg8, Tbx21, Xrra1, Fth1, Nus1, Itgb5, Ppp1r2, Kdm5c, Ppm1g, Iqcb1,
Zfp667, Mlf1, Fut4, Pfdn4, Bmal1, LOC102288414, Pex26, Slc38a12, Garin5a, Mfsd12, Pak1ip1, Kcnmb1, Brsk2, Bbx, Gcc1, Adamts12, B3gat3, C17ORF53, Taf11, Rbbp4, Qtrt1, Scarb1, Phf7, Dhx32, Meig1,
Cspp1, C11ORF96, Ccdc18, Nsd3, Qtgal, PIH1D3, Ccdc90b, Mxd1, Ppp1r3d, Hsd17b14, Uggt2, Pdx1, Fbxl17, Map2k2, Ralgapb, Osbpl1a, Intu, C17ORF89, Rnf222, Slc16a5, Ccnj, Agr3, Myo9b, Pik3cb, KIAA1549L,
C11ORF86, Foxf2, CYP2C18, Pdap1, Mnt, Cldn9, Tbl1x, Il22ra1, Ankrd34c, Trarg1, Tfap2b, Clybl, Rnf41, Taf9b, Gnai3, Prg3, Mtpap, ZNF519, Socs3, Setdb1, E2f2, Ifne, Pigh, Tnrc18, Tor2a,
Myod1, Eif1b, Otc, Chm, Sgo1, Pus7l, Ascc3, Cpt1a, Il1r2, Rpp25, Zfp652, Arl11, Ccdc134, Metap1, Vps36, Exd1, Slc5a1, Klrb1, Atp10a, Med21, Ccdc138, Chst10, Myot, Nup153, Tsen34,
Prpsap1, Tmbim4, Gpam, Aspm, Ifit1, Col5a3, C12ORF60, Ptger3, Gfod1, Tapt1, Serac1, Ube2e1, Lrp2, Gipc2, C12ORF42, Spen, Gmppb, Rtn4ip1, Ss18, Eid2b, Vwc2, Etfb, KIAA1377, Sox5, Zfp82,
Rwdd3, Cnot8, Rasa2, Armc10, Pex11b, Adam30, Zcchc3, Grb14, Notch4, Dlg5, Gabpa, Rnf19b, Fpgt, Foxn2, Dnttip2, Ube2u, Cd72, Slc16a9, Trim10, KIAA0101, Tas2r138, Clec11a, Smtnl2, SLCO6A1, Dusp4,
Gsc, Greb1l, Ttc38, Col27a1, Gata3, Rspo2, Lrfn3, Sfrp1, Trmt112, Susd2, Hipk3, Hebp2, Mcm6, Ift46, Atg12, Atxn7l3b, Rhobtb2, Pkd2l2, Kif21b, Tmem209, Dennd3, Aldh1a3, Clnk, Ankrd34a, Ntrk3

Set: subthalamic nucleus (migrated)
